Pomt1-pomt2 complex (POMT1-2C)
Drosophila melanogaster, FlyBase gene groups

Identifier: FBgg0001683

Members (2):
- rt (rotated abdomen)
- tw (twisted)
